# NONHSAG050570

Organism: Homo sapiens
Source: miEAA, NPInter mature

microRNAs (51):
- hsa-miR-20b-3p
- hsa-miR-369-3p
- hsa-miR-374b-3p
- hsa-miR-519d-3p
- hsa-miR-520a-5p
- hsa-miR-3129-5p
- hsa-miR-27b-3p
- hsa-miR-3681-3p
- hsa-miR-130a-3p
- hsa-miR-144-3p
- hsa-miR-140-3p
- hsa-miR-23c
- hsa-miR-3666
- hsa-miR-302a-3p
- hsa-miR-23a-3p
- hsa-miR-323a-3p
- hsa-miR-340-5p
- hsa-miR-520b-3p
- hsa-miR-302e
- hsa-miR-301b-3p
- hsa-miR-199a-5p
- hsa-miR-372-3p
- hsa-miR-454-3p
- hsa-miR-301a-3p
- hsa-miR-130b-3p
- hsa-miR-520e-3p
- hsa-miR-520c-3p
- hsa-miR-4295
- hsa-miR-543
- hsa-miR-18b-5p
- hsa-miR-302b-3p
- hsa-miR-106a-3p
- hsa-miR-520d-5p
- hsa-miR-520f-3p
- hsa-miR-216a-3p
- hsa-miR-106b-3p
- hsa-miR-526b-3p
- hsa-miR-493-5p
- hsa-miR-23b-3p
- hsa-miR-93-3p
- hsa-miR-132-3p
- hsa-miR-382-5p
- hsa-miR-374a-3p
- hsa-miR-152-3p
- hsa-miR-155-3p
- hsa-miR-296-3p
- hsa-miR-199b-5p
- hsa-miR-212-5p
- hsa-miR-302d-3p
- hsa-miR-373-3p
- hsa-miR-129-5p
